protein catabolic process at postsynapse
Mus musculus, Gene Ontology annotations

The chemical reactions and pathways resulting in the breakdown of a protein at a postsynapse.

Identifier: GO:0140249
Parent terms: is a protein catabolic process at synapse
Aspect: biological process
Evidence codes: EXP inferred from experiment; IDA direct assay; IEA electronic annotation; IEP expression pattern; IMP mutant phenotype; ISO sequence orthology

Genes annotated directly (5):
- Psen2 (presenilin 2): involved in, IDA (occurs in glutamatergic synapse; occurs in hippocampal formation) PMID:23083742; IEP (occurs in glutamatergic synapse; occurs in hippocampal formation) PMID:23083742; IMP (occurs in glutamatergic synapse; occurs in hippocampal formation) PMID:23083742; IEA
- Capn2 (calpain 2): involved in, EXP PMID:20089917; IDA PMID:20089917; IEP PMID:20089917; IMP PMID:20089917
- Adam10 (a disintegrin and metallopeptidase domain 10): involved in, EXP (occurs in glutamatergic synapse; occurs in hippocampal formation) PMID:23083742; IDA (occurs in glutamatergic synapse; occurs in hippocampal formation) PMID:23083742; IEP (occurs in glutamatergic synapse; occurs in hippocampal formation) PMID:23083742; IMP (occurs in glutamatergic synapse; occurs in hippocampal formation) PMID:23083742
- Psen1 (presenilin 1): involved in, IDA (occurs in glutamatergic synapse; occurs in hippocampal formation) PMID:23083742; IEP (occurs in glutamatergic synapse; occurs in hippocampal formation) PMID:23083742; IMP (occurs in glutamatergic synapse; occurs in hippocampal formation) PMID:23083742; IEA
- Capn1 (calpain 1): involved in, ISO
